Nonsyndromic deafness
Homo sapiens, Enrichr library Jensen DISEASES

Set type: genes associated with a disease
Resource: http://diseases.jensenlab.org/

Genes (87):
WFS1 GJB3 TMIE ELMOD3 TBC1D24 PJVK WHRN ESRRB HOMER2 CLIC5 ESPN DCDC2 GRXCR2 KITLG CIB2 KCNQ4 DIABLO MYH9 CDH23 SMPX RDX SERPINB6 MYO6 DIAPH1 TMPRSS3
POU3F4 MET HGF LOXHD1 EYA4 LRTOMT GJB6 PCDH15 GJB2 PTPRQ PNPT1 TRIOBP CRYM SIX1 TECTA OTOF P2RX2 STRC TSPEAR S1PR2 OTOGL COL11A2 CEACAM16 COCH GRHL2
USH1C MT-CO1 MSRB3 SLC17A8 GSDME OTOG CLDN14 ACTG1 OTOA MYH14 CABP2 DIAPH3 MARVELD2 ATP2B2 TNC ADCY1 MYO1A KARS1 TMEM132E SLC26A5 GRXCR1 MYO3A EPS8 SYNE4 COL4A6
TPRN SLC26A4 POU4F3 TMC1 MYO15A PRPS1 CCDC50 ILDR1 LHFPL5 MYO7A RIPOR2 OSBPL2
